Organism: Homo sapiens
Source: GTRD 20.06 (part 4 of 7)
Method: at least one ChIP-seq meta-cluster of the factor in the promoter, -1000 to +100 bp from the transcription start site

Bound genes, continued:
CCR6, RAPGEF3, RASGEF1C, ARHGAP10, ENSG00000258256, PCP4L1, MTCH2, INPP5B, PRKAR1B, AC008443.4, ZC3H13, DDN-AS1, HACD3, MCF2, SLC1A1, ENSG00000264093, AC254629.1, ENSG00000224783, ENSG00000253266, JAGN1, MARCHF7, ZC3H12C, IREB2, OSR2, NUDCD2,
LINC03129, METTL3, NDUFS2, SGPL1, ENSG00000257921, PPP1R16B, TMEM269, AJUBA, PPEF1, SLC39A6, SNORD62B, SOCS3-DT, ANXA2R, MMP24OS, RALY, LINC02160, ZNF518B, ZBTB2, ENSG00000259316, ARL8A, ANO7, PDCL, MTRF1L, AQP7, DNA2,
UBL3, BMPR1A, HSF2BP, DPYS, SLC4A10, RBM28, DDX3X, VASH2, S100A6, FKTN-AS1, POLR1HASP, ATP13A2, ZDHHC9, UBE2Q1, AL121944.1, RAB40B, ENO1-AS1, CWF19L2, MCL1, IFT122, PSAP, PELP1-DT, TSSK6, PRAG1, SCAMP3,
NXT2, ENSG00000228737, DNAJC10, RPS25, RNU11, ABCC4, ENSG00000241026, MAPK3, DMGDH, PPP1R12A-AS1, NPRL2, RNF157-AS1, PMS2P1, SLC30A4, ENSG00000279601, CIITA, NADK, PEAK3, TMEM86A, FRG1FP, AC007029.1, AC067930.1, ZNF443, AC004257.1, ADAM33,
REEP6, SUV39H1, NUP88, KLF17, LOC105370947, ATAD2B, SLC7A2, PLEKHA4, ZFX-AS1, SDR16C5, GBA1LP, P4HA1, CDK16, MIR3147HG, AP005273.1, DPP7, TCN2, SPRTN, TENT5A, UTP4, DELE1, PHF23, EFL1, VAV3, TMLHE,
INTS10, RAD51C, TRBV9, FAHD2B, NIF3L1, ICAM4-AS1, PSTPIP2, YLPM1, ENSG00000264958, IL6ST-DT, COPS2, CFAP52, STX18, RCC2P8, ACTB, MCTS1, AC007881.3, PPP1R2, BBOF1, CRKL, TM4SF19-AS1, C8orf48, ZNF107, ENSG00000159216, SERPINE1,
SYNM, SQLE, CCNO, ITGA9, EXOC6, ENSG00000268186, ATPAF1, CD109-AS1, ENSG00000274605, TBC1D31, MIR6835, KCNAB2, DPYD, ENSG00000214812, SCIRT, PRDM10-DT, THEMIS2, MBNL2, DTNA, CDH18, ENSG00000243347, AP005137.2, RAB35-AS1, PPOX, RIC1,
MYOF, HIGD1A, SPICE1, RNU6-1160P, MIR4634, MED8, EDC4, GGNBP2, BRD2, TSG101, ENSG00000242759, ZMYND19, NUFIP1, ANKRD7, AL162727.1, SELENOH, UPP1, KLK9, PANX2, FAM81A, GMFB, TMEM205, COX7C, TNXB, FASN,
SLC49A3, NRG1, ZNF737, KBTBD3, LAMA1, NDUFAF4, PLEKHH2, ATP8B3, USP32, ZNF841, SNHG20, ANGEL2, PLEKHG4B, ENSG00000258965, CADM4, NUDT8, MAP4, ENSG00000234928, SMG1, ADM, PI4KB, LINC01128, CATSPERQ, PSTPIP1, RFC1,
RPL17, C1orf216, COL4A2, USP13, PARPBP, AC015631.1, LOC101929536, CBR4, HACD1, ZNF865, SYNJ2BP, C1RL-AS1, ELFN1-AS1, IL17RC, TDH, OGFR-AS1, EVC2, NDUFB3, LINC02762, HILPDA-AS1, PPP3CA, VPS13B, MKNK2, SLC39A11, ENSG00000270024,
ZNF503, U2AF2, LMO2, DPH6-DT, PLEK2, CYP3A5, NBEAL2, COP1, GRIN2C, VPS72, RNU5F-1, CYB5R5, ELMO1, LINC00200, TTYH1, GOPC, VAV3-AS1, ZFAND2A-DT, TRIM69, YPEL1, AC017083.1, HNRNPDL, SLC52A3, ST7-OT4, INTS8,
LINC00664, AL138762.1, AL513477.2, CCAR2, LINC01518, RPL6, TECPR1, TMEM200A, TPK1, AC067750.1, ATP6V1G2, TTC23L, SARS2, DHX29, COL4A3, ZNHIT6, SLFN5, HLA-L, FCHO2, NPEPPS, SNORD115-40, ENSG00000280194, SEC1P, PSMD9, EIF3M,
B3GNT2, RAN, KIF15, OASL, GHET1, NSMCE4A, FDFT1, SPIN4, ENSG00000258785, TXNDC11, SNX4, KBTBD7, NOP2, IQGAP1, MLLT3, SLC25A41, ENSG00000234426, PNPLA6, ETFRF1, CLN3, CDYL, TMEM41B, GPX8, PUF60, XG,
TMEM237, ANKRD63, FZD2, CASKIN2, CUTC, CSAD, ENSG00000254732, BAZ1A-AS1, SORL1, AGO4, CHIAP2, POGLUT1, AC112220.2, GATA3-AS1, CEP41, TRMO, SULT1A1, ENSG00000264860, FAM41C, REX1BD, ETFB, COPB1, ENSG00000230555, U2SURP-AS1, AP000941.1,
GAU1, DOCK9, JPH2, DNAJC19, RGS14, GPT2, ABHD5, SYDE2, AC016027.1, ENSG00000244239, APMAP, ENSG00000267144, PRPS1L1, LOC101930100, AC104640.1, AC012485.1, FOXJ2, SCAMP2, ENTPD3-AS1, PTHLH, AL645608.8, AC144836.1, H2AC8, LINC02181, LINC01657,
PMP22, AL161669.3, LFNG, AC016590.1, ZNF76, TRIM2, LOC643348, LOC101927702, WDR7, PNMA8A, VMA21, GADD45B, SERPINH1, ABCA5, OLFML2A, ACP6, ZNF566, AC008622.2, ENSG00000243479, PDK2, FRAT1, AURKA, SYS1, PHETA1, MMP28,
RTCB, SEC14L2, PLIN5, PPP1R13B, TREX2, PCTP, ENSG00000268849, OARD1, ENSG00000270799, VWA7, UXS1, MIR132, MTUS2, CHN1, ENSG00000251161, MAFTRR, AC008115.1, CDKN1A, ALG5, ENSG00000277142, PHTF2, USP33, KRABD3, COL9A2, PPM1G,
OR51F3P, LINC00942, MPRIP, NEU3, ENSG00000226987, NFE2, ENSG00000261691, FLOT2, HSPB1, NCOR2, HPS4, ACOXL, SSX2IP, ENSG00000265469, AC243830.2, XRCC1, SMPD2, EYA2, MIR1284, LOC100533727, CHTOP, AC002368.1, ENSG00000258038, TP53I3, C5orf63,
MIOXP1, ELF3, CCDC62, GBF1, RNU7-157P, PIN1-DT, PRKAG2, LINC03008, ENSG00000274322, CTB-1I21.1, CXorf58, ZBTB16, CELA2B, EEF1AKMT3, SAPCD1, RASGRP1, ZHX2, CDC6, CCDC28B, TRAPPC2L, AC008878.3, PRSS30P, MELTF-AS1, SEC23IP, LYN,
TSPAN5, RFC2, PIN4, VWCE, UBALD2, TMEM40, AC012414.5, SLC25A39, AC010761.6, PEX1, ARMC7, SPTAN1, FA2H, IARS1, ZNF429, LINC01644, ENSG00000184220, ENSG00000228323, LINC01770, VHL, MASTL, ENSG00000243766, SNX19, SNRPA, MTA2,
TPI1P2, ENSG00000227671, AL357518.1, AL662844.3, ZFP36L1, ENSG00000226477, ENSG00000237643, ZNF8-ERVK3-1, PCNX1, TPCN2, ZNF525, THAP9, WDR53, TSPAN2, FHIP1A-DT, TPM4, ARF1, RMND1, PPIH, GPLD1, ALDH1A2, ETNK1, CAMK2N1, PARP1, GAST,
WASL, ATP1A1-AS1, PSTK, TOPBP1, RUVBL2, HPS5, TCEAL8, OTUD3, AC006116.9, ACACA, ZNG1E, RNF25, AC011632.1, ENSG00000260608, PNKD, ENSG00000231655, ENSG00000259691, PLK4, FAM131C, TLN2, LIN54, RUNDC1, ENSG00000267767, TAF5L, BUB1,
SUDS3, SYNE3, MFSD11, MBOAT7, LOC124900239, LINC00689, MLEC, TIFA, SMIM36, GRID2IP, AL162713.1, PABPC4L, ZNNT1, GNPAT, WDR83OS, TBC1D10A, RNU6-1234P, CPQ, PRPF40B, ENSG00000228144, NAA15, PIM1, ENSG00000275674, EMID1, AC004233.1,
ZNHIT2, TCEANC, ENSG00000262879, WIPI2, IGFL4, MFSD12, UBA5, DYNC2H1, STYX, ITPRIPL2, RPS15P9, BCAP31, ATF6-DT, SMARCB1, AC008438.2, ENSG00000267395, SLA, PACSIN2, AEBP2, RNVU1-23, MECOM, PTPN12, TET1, MARS1, AC084211.1,
RPL17P4, CFAP65, RAP2A, RAB22A, RNA5SP242, AP2B1, PRKRA, ST6GALNAC4, MIR574, HSPA4L, TMEM53, SLC22A31, NDN, BLOC1S6, IGLV5-45, LCT-AS1, PDE4A, CEBPA, MIR548AL, ENSG00000144785, NOSIP, NFX1, NPLOC4, SNORD35B, ENSG00000250362,
TMEM35B, HIC1, AC010327.5, ZNF101, ZNF480, ARL11, RPL23AP5, ZFAND5, RNF24, ENSG00000259053, ENSG00000279329, DDX39B, ENSG00000235021, MBD6, LINC00163, MOV10L1, C11orf21, TAMM41, ATRAID, MOSMO, TOR2A, GAA, ENSG00000242162, HOXD8, HOXA10-HOXA9,
ENSG00000283352, TLCD5, INTS6L, ENSG00000226239, LINC03021, SETX, ENSG00000277112, DIO2-AS1, TRAPPC2B, XPA, H3P3, AMOTL2, QTRT1, ABCB10, TJAP1, DLST, PXT1, LINC01777, ENSG00000254727, GOLGA3, ZNF484, DEF6, SOX13, NLGN1, PRR5-ARHGAP8,
CDR2, SPDEF, NUDCD3, MYH10, ENSG00000234350, MIR6089, ASPNAT, NDFIP2-AS1, ZNF98, FAM193A, RAB27B, MIR7-3, AL512380.1, DAB1, ENSG00000197943, AMDHD2, CD2AP, ORC1, KRT17, PRDX5, AL512604.3, C4orf36, NOD2, ACTN4, ARHGAP4,
ENSG00000203441, LOC124904710, NDUFA9, GRIN1, SYMPK, INKA2, MIR4311, ACTG1P25, DCTN5, ENSG00000258404, ZRANB2-DT, ENSG00000254678, RAB11B-AS1, ATP5MJ, ZBTB42, ATP13A1, CEP76, CYSRT1, ITGA4, NFIA, CTU2, YAP1, NR2F6, N4BP3, RN7SL2,
RBM10, ZEB1-AS1, ENSG00000235924, ENSG00000276087, RRAD, MAGEB1, TEN1, PTOV1, ARK2N, COPS8-DT, LINC02579, PLEKHN1, AC140725.1, FOXF1, NUP50, CLCN6, BCAR4, PASK, ENSG00000251461, NUP155, ACVR2A, ECHDC2, HBEGF, SRP14-DT, ATP6V0B,
RUFY3, RAB29, ZBED5, TMEM17, ZNF74, MARCHF10, PCGF6, ENSG00000235790, EREG, DTYMK, AC026954.3, INSM2, HPCA, CASC3, ZNF747, PVALEF, ZNF470-DT, HSBP1, SCAMP1, ARL3, LOC100287808, AC004854.2, RETREG2, NEDD4, TMBIM1,
TSFM, PROSER3, UBXN10-AS1, INIP, TENM4, GAL3ST1, ENSG00000226900, ENSG00000266202, ZNF577, SOCS7, CMPK2, SNORA14A, ENSG00000239969, ENSG00000158747, ENSG00000259839, KASH5, CCT5, EPB41L5, LEMD1, NT5C3B, MAST3, RPL12, AGO1, ENSG00000255050, SLC25A12,
CEP57, CLBA1, TOR1A, ASIC4, NIT2, ID4, PRANCR, AC079915.1, ENSG00000276991, THAP6, ENSG00000260774, MPHOSPH6, ENSG00000272772, CARD11, ENSG00000230061, HEIH, AIG1, TMEM219, ZNF223, PREPL, SHPK, CACNA2D1, ATL3, ZNF611, C8orf33,
SEC14L4, ENSG00000225302, PPTC7, GNAI2, JDP2, ENSG00000283590, ERAP1, MARK4, ENSG00000263307, MRPS17, HCG20, SH3GL1, BEGAIN, AC011939.2, BACH2, DENND10, RNU4-2, ENSG00000264663, TMED10, ABRAXAS1, ACTN3, CT62, ENSG00000273677, FAM117B, EIF3D,
CHST14, CUL2, RDM1P5, CPNE2, NUP54, TMEM131, MCPH1-DT, MOSPD2, BNIPL, RNPC3-DT, AC008403.3, RMRP, TNFRSF1B, IWS1, LINC02125, ENSG00000269859, B3GNT5, CTSA, EPS8, CMTM3, KDF1, RRP7BP, RPL14, SELENOW, ENSG00000223873,
ACOT9, TJP2, RPS12, CCDC9B, H4C7, ACSF2, NEUROG2-AS1, ABL1, ENSG00000274647, SPPL2B, CAV2, AC026740.1, RNU7-27P, RNF166, LHX4, TNFRSF13C, MOSPD1, PRPF39, HLCS, ZNF277, RPL13A, CLDN14-AS1, LRRC57, RBPJ, FKBP8,
PCCA, GEMIN7, GCHFR, IGFBP6, AC135050.5, DMC1, ENSG00000270149, MITD1, ENSG00000282995, TEX11, RAPGEFL1, AC008608.2, VTN, ENSG00000260976, LINC00939, LOC101929494, MSANTD1, NLE1, ENSG00000251026, IPO8, GLG1, MTURN, GDAP1L1, ARHGEF26-AS1, TMEM97,
ERCC5, BECN2, KIF18B, AC021549.1, SMARCA4, PCDH10, TRIM6, RHNO1, SMARCAD1-DT, MRPL40, KNTC1, MIR6816, PITX1-AS1, AL133492.1, PDZD9, KCNIP2, CAND1, ATL2, PHPT1, ASNS, AL008723.2, PARP16, ZNF446, DYNLRB1, TEAD4,
UQCR11, DAND5, POLR2J3-UPK3BL2, DIP2B, ZNF252P, SPOCK1, NOTUM, DCAKD, PLRG1, ENSG00000255073, DHDDS, GSTT4, AL355297.2, HSCB, COMMD7, PER2, MRPL38, GOLGA7, GPR199P, CXCR4, AC019254.1, ORMDL1, OTUD5, ZNF19, LOC105370969,
RESF1, ENSG00000266943, BIVM, ITM2A, SCG5, TTLL10-AS1, ISOC1, PCDHA6, ENSG00000262803, TMEM203, NAPSA, TTC13, PTCH2, MIR1302-3, JUND, OR6C70, MIR4270, RAB30-DT, PI4K2A, ENSG00000265257, HOMER3, TCF4, TDH-AS1, RHOH, BRAP,
PDXDC2P, AL590666.3, GGCT, CCK, ENSG00000280717, SLAIN2, UFL1, PGPEP1L, NUCKS1, AL034546.1, PRAP1, NEMP2, ARRDC3, ARHGEF10, KRT4, AL445685.1, GLS, ZNF205, POLR1E, ORAI3, SPATS2, RPL32, ALDH1B1, AC005618.1, CHM,
RNA5SP379, PLA2G4C, PPP1CC, LMNB1-DT, RNF212, ASF1A, ENSG00000165121, LYSMD2, MIR6127, ACTE1P, YWHAZ, SLC7A1, ENSG00000224465, DCUN1D2, ETHE1, ZIM2, ENSG00000116957, ENSG00000203414, MAT2B, MAF1, CDKN2A, ARMC9, BLOC1S3, TXNDC9, SHISA2,
MIR194-2HG, MEIG1, POU2F1, H2BC16P, AC013565.3, NT5C, CLDN4, RCC2, AC008641.1, SLC16A13, SPAG9, STMP1, ENSG00000234832, MYBL2, AC007405.3, RBM12B-DT, TBX18, PTOV1-AS1, PHF5A, RRAS2, DCLK2, CFAP119, BUD13-DT, ENSG00000273049, EPHA2,
PPP2R5A, AC079801.1, THOC5, TMEM158, DEGS1, TMEM135, MFSD8, FAM120A, PLEKHO2, MT2A, HBA1, PSMB6, AC009831.1, ENSG00000260874, PDE11A, PFKFB3-AS1, KDM5B, ATP5PF, ERI1, PGD, ATPSCKMT, RPS6KA2, MCTP2, ENSG00000197536, COLGALT1,
MBD5, FAT1, POLR2J4, TRPV6, EXOSC9, IQSEC3P3, WIPI1, ESAM, RASSF5, NUS1, COX19, PLK3, NDUFS1, BYSL, MIR548XHG, RAB5C, TFEB, SLC25A20, CLDN12, CSRP1, ENSG00000283151, C5orf24, XYLB, GPS2P2, C14orf132,
SCARNA16, ENSG00000259557, ATXN7, ENSG00000264545, PLCB4, LOC105372066, PERP, ENSG00000213711, TK2, CAB39L, SLC22A4, ENSG00000277782, KCNV1, ZFP64, MRPS30, AL133467.2, CARNS1, AP3S2, GORAB-AS1, ZBTB45, AL138885.2, NDUFA6-DT, CEP44, PFKFB4, HSPA1B,
MAP2K5, COBL, SYTL2, ENSG00000224565, KRT8P12, HFM1, ENSG00000236281, AC006213.2, VPS37A, RHBDL3, CACNA1I, PRRT3, ENSG00000213926, HDHD5, ACVRL1, ENSG00000274775, BNIP2, ENSG00000231534, ENSG00000233357, SGMS1, LINC01775, UBE2T, CCNYL6, AL590235.1, ENSG00000237753,
PGBD5, AC016831.1, YPEL3, MIR657, GMPR, DNAJC18, LINC02343, TANGO2, COL2A1, LOC124900193, NUTM2B-AS1, NANOS1, FUT2, ENSG00000250222, ENSG00000249996, UBOX5, FER, RUMY2, ZNF436-AS1, JMJD1C-AS1, DPYSL3, ENSG00000239405, RNASEH2B, SERTAD1, PARP11,
AC245100.1, TNFRSF21, MTMR10, IFITM2, LIN9, AL136982.7, RNASEH1-DT, LOC101928525, CUL9, AP001107.2, ESS2, LINC01547, AKR1E2, RTKN, CNBP, KCTD16, ASTE1, OIP5, SLC33A1, RNF39, ARHGEF9, ADAMTS10, ENSG00000229473, ENSG00000245468, GPAT4,
ENSG00000158169, AFF3, GID4, ENSG00000169093, CABIN1, SLC22A11, ZNF610, SLC12A8, KHDC1-AS1, CCDC134, FMR1-AS1, BRMS1, AC006504.7, ZNF594, AL449266.1, LINC00954, TIMM21, LHX2, IRX5, GEM, USP3-AS1, EEF1A1P23, ESR1, HOMER1, FURIN,
FAM120C, GNA13, CREBZF, MRPL50, ENSG00000267905, ARMH1, ZNF284, AC020978.4, THOC2, MOCS1, AC016405.2, HOXB3, MIR4500HG, RPS13P1, ENSG00000270710, CHD7, SLC16A7, TMEM150C, LINC03011, IL10RB, SPAG17, LBR, PDGFA, ADARB1, POLDIP3,
SLC13A3, TRPV4, COXFA4L3, POLR2C, EIF2B2, IGLVV-66, SHLD1, KRT73, ZDHHC7, ENSG00000249345, AL139023.1, KLHL6, ENSG00000271938, MIR3181, TRAPPC5, CFAP410, ENSG00000272523, MLLT1, AC022007.1, RNU4-1, CA5BP1, ABCF1, ENSG00000179899, PTPRE, MIR5091,
GRB2, SLC75A1, RBM23, IRGQ, AC005785.1, SHISA9, BOLA1, LCK, ENSG00000152926, CACNA1F, PRR5, APOBEC3G, TMEM220-AS1, A1BG-AS1, ACVR2B-AS1, TMOD1, STAT6, INSR, ACO2, AGTPBP1, LPAR5, ZNF606-AS1, GCNT3, AC011481.1, FGD4,
TMEM117, SMARCC1, SLC43A3, ENSG00000280340, S100A14, ENSG00000258465, HS6ST1, ENSG00000236942, EMC7, TPRN, ARID3C, INKA2-AS1, ZNF468, ENSG00000262583, AC005394.1, FKBP5, PTGR2, RPS15, HSD17B4, ABCC1, ENSG00000231222, CPT1C, KIAA1671, DCAF6, ARHGAP36,
SPATS2L, ENSG00000255254, MIR4513, ITGA7, ENSG00000225914, UBE3B, AC064801.1, FAM185A, GLCE, CAP1P2, FMC1-LUC7L2, FDPS, COPS9, ARL2BP, ACTR1A, GBX2, LRIG3, SH3BP2, LRRC58, CDC42BPA, RHEBL1, MTCYBP6, IFT46, WDR11, MAGT1,
INTS6, MND1, SLC12A6, ENSG00000248275, CCNY, CCDC28A-AS1, NEK2-DT, INHA, EIF6, ISLR2, SAMD3, FGD6, CCNH, ENSG00000270316, NIN, SUGT1, ESCO1, CEP135, NME7, MIR4434, HOXA13, ALDH6A1, CXXC5-AS1, PLAGL2, CHURC1,
STXBP4, CCNA2, ZFP28-DT, TBPL1, CC2D1A, SLC29A1, DPH7, HSD17B6, FRG1CP, C9orf43, AC018358.1, TINF2, HMGB3, FLVCR1-DT, PARVB, CNPY4, CDC25C, ENSG00000267314, ENSG00000236018, ENSG00000180071, COX5B, DHX9, LOXL2-AS1, NUMA1, ENSG00000231004,
NOC2L, ZNF836, LOC283038, RBBP8NL, TMEM178B, MYSM1, MLF1, MEPCE, ENSG00000282907, TSPOAP1-AS1, CDKL5, SNORD96A, HERC1, GPR161, KRIT1, ENSG00000182621, SOHLH2, AC103724.3, CPOX, ERCC6, LRRC45, SUOX, ZNF598, PDCD4, SOWAHD,
STEAP2, CUL1, ENSG00000257155, HELLS, ANKS1B, UNC79, HLF, ENSG00000186854, CRIPT, DDHD1-DT, DMRTB1, SBK1, QTMAN, SRSF11, ENSG00000279446, ENSG00000279631, MLF1-DT, ARHGAP31-AS1, MICAL3, TFDP2, ZNF571, LINC00642, ENPP3, IK, MAP2,
ZNRD2, FAM217B, IL12RB1, LINC00839, RBM20, ENSG00000270849, SYS1-DBNDD2, LOC388282, ENSG00000254333, SNORA16B, ZNF419, CCM2, ENSG00000260641, SERPING1, DPH2, EGFL7, ENSG00000215154, ZBED8L, IL27RA, AC005332.4, MYH7B, NPHP4, VASN, ATP6V1C2, GPR37L1,
EEF1D, C19orf67, KMT2A, LOC101927495, MRPL58, ENSG00000260338, ILDR1, AIDA, LINC01144, FOCAD-AS1, AP1B1, HMGA2, AP001269.4, MUC12-AS1, FRYL, MFSD2A, ID1, RNU1-47P, RNU2-4P, ZMYM4, TTBK2, HEATR5B, ANKRD9, FCGR2A, SLC35A2,
TBX21, AC015849.2, LOC105372430, DAPK1, KANSL1, GPR137, ADGRB2, VSTM1, AL450469.1, AC005324.5, ZNF2, LEMD2, CHTF8, COA5, PCP4, ENSG00000256646, ACOT7, TM9SF3, H2BC6, ZNF26, DENND6B, MED20, ENSG00000235102, PSMF1, MCEE,
RNA5SP265, TG, GPATCH8, TBX2, BOLA3, XPO7, ZEB2, PSD, RTF2, WDR5, AC008992.1, PTP4A3, MZT2A, ENSG00000226886, GTF3C6, RTL10, ZNF57, ENSG00000225880, SLC25A26, MAP3K7CL, ENSG00000276670, LINC02033, ZNF700, EIF4H, F12,
AC112236.2, ACSS3, SSR1, CCDC32, TICRR, LMNB1, LTBP1, ENSG00000270330, MBD2, ENTPD7, ENSG00000258691, PHYH, GINS2, PACS2, NKRF, GK5, UBR7, RRAGA, SHROOM1, MECR, PLEC, ATP6V1B2, LSM10, RFC5, AC027031.2,
GAS5, SNAP47, PARD3B, MEIS2, ENSG00000274547, ENSG00000258790, SLC27A6, AC099811.5, ENSG00000275645, CKAP2-DT, DESI1, AF129408.1, PGAP1, NVL, ZC3H10, ZFYVE21, RASAL2, AC010729.2, YAF2, SLC6A11, COX5BP8, ZNF628, EIF3G, SH3BGRL2, ENSG00000268889,
NDRG4, ZFHX3-AS1, AL132857.1, HMX3, FAM209A, SOX12, ASGR1, SRPRB, GORASP2, ENSG00000283208, RN7SL684P, ENSG00000236323, SMAD4, MTDH, LINC02614, FER1L4, SSUH2, ZNF586, SIK3, PITPNA-AS1, ZC3H7B, ENSG00000213888, HTD2, TRIM47, LDLRAP1,
RTBDN, FAM181B, EWSR1, BRF1, AC004584.1, CFAP100, FRMD6, GTPBP8, NUP93, ENSG00000229582, KLHDC10, ENSG00000162840, AC009486.1, UNC119B, ENSG00000280332, LIN7B, GOLPH3, COL5A3, AC004477.3, SH3GL2, SCTR, C8orf88, AARSD1, MIR3154, RAPGEF2,
AC025048.1, USP27X-DT, ZNF821, PDE1B, VWA5A, ENSG00000259717, ENSG00000231916, ASNSD1, AFG2B, RNU6-1203P, ENSG00000267120, ETNPPL, RCCD1, RASD2, MED29, NKD1, ADIPOR2, PDE7A, AL590705.1, TSPEAR-AS1, HTR7, SMG9, TP53BP2, ALS2, SIPA1L3,
TRIM67, ENSG00000279306, FAAP20, TBC1D22B, ATG2B, MIR3667HG, TIE1, RAD52, RERG, TPST2, ENSG00000253785, AC104662.2, INPP5J, APCDD1, LOC100507053, ENSG00000215464, PSMD7, ENSG00000279686, SKIC3, FAU, CSRNP2, RPAP3, UBE2K, LINC01647, RIOK2,
SRGAP2, SYT5, TMEM14C, ENSG00000236200, ENSG00000273485, MPZL1, EIF2A, PHACTR3-AS1, COQ7-DT, PIR, UBE2I-AS1, SNORA21, MLH3, NEMP1, ZNF257, CYP4F36P, PWP1, PSME1, ENSG00000236333, TRANK1, PUDP, ELMO2, SFXN2, ENSG00000251348, SEMA4C,
EXD3, LOC124906140, BSDC1, FAM131A, CXCL3, CENPI, HAPLN3, ENSG00000228702, CARM1, FAM241B, GANAB, DOCK11, NDUFV1-DT, RNU6-513P, PAICS, PLIN4, WDR43, C17orf58, AL358473.1, ZBTB41, DFFB, PFKM, ENSG00000279363, WDR35-DT, MS4A13,
EXOC3L4, G2E3, RNGTT, PRRC1, LDHB, AC116025.2, TMC6, AL138963.1, WDR4, XRCC6, ARID4A, TUBB2A, ABCC3, RPS6KA5, AC010223.1, NCBP2, ENTREP3, LOC100419928, RNU6-991P, LMAN2L, H2AC7, BRDT, DNLZ, AC013553.3, ENSG00000273654,
NAPB, IGDCC3, IFT172, PLD3, RNU6-950P, METTL5, RPL15, MIR6825, LINC02864, TMEM185A, GRPEL1, CLASRP, SH3GLB2, LAMTOR1, GIGYF2, SNORD61, SPART, DIO2, PYCARD-AS1, FZD7, CHST15, NIPA1, RPRD2, AL109976.1, RASGRP2,
KCTD14, HCG27, CIBAR1, LINC01347, AKAP13, SEPHS1P6, ENSG00000231770, FAXDC2, NPIPB2, USP46-DT, MIA2-AS1, ARAP2-AS1, OBSCN-AS1, TP53RK, RAP1A, ENSG00000249085, PHKG2, CTDSP1, ARFGEF3, MIR3143, ENSG00000170089, MIR4746, ANKMY1, CCDC51, ANKS1A,
NR2F2-AS1, TNRC18, ENSG00000205534, ERLN, HNRNPA0, NPHS1, ARHGAP18, IL4R, WHR1, TPGS1, ENSG00000279744, LARP4, GGPS1, MOB1B, ZNF574, JUP, AP000892.1, ATF4, IFTAP, ANKRD20A11P, AL591686.1, ENSG00000269590, WDR82, ENSG00000271727, ACTR5,
FXYD6, DLC1, ZNF428, IAH1, SPATA6, ENSG00000203804, HNRNPH1, ATP11A, IGFL2-AS1, TMC4, ANO9, AC090360.1, ENSG00000278050, DPH6, DNAJA2, CENPU, GDF5, PDLIM4, GASK1B, AZIN2, ZNF544, PEDS1-UBE2V1, ENSG00000259370, RTL8C, HK2,
FDX2, FBXW4, VPS45, AP1S3, PTH1R, ENSG00000267986, WDR75, IRAK1, PAAF1, NUDT21, ARK2C, CHI3L2, MC1R, NISCH, ELP2, LINC01003, GHR, PELI3, EAF1, MPHOSPH9, APOOL, FAM50A, PNKP, RNU5A-8P, HERC4,
NRARP, ENSG00000128438, NRDC, CCN5, PWWP2B, LOC124902108, ENSG00000149557, CHIT1, TXNIP, GALR3, ENSG00000253582, ENSG00000205464, ENSG00000148362, ARF6, TXNDC16, MIR5087, AC006026.3, ENSG00000281566, ENSG00000273184, TBK1, PPEF2, ERBB3, RN7SL756P, ENSG00000225808, PDXDC1,
NUDT22, ENSG00000233225, MECP2, PIGO, ANAPC11, LRP6, LPIN2, CCNT2, KLHDC7A, GLT8D2, DDX6, BAG1, WWC2, USP25, CHMP1A, ERC1, ENSG00000230185, RBM12, AC025766.1, KRTAP10-6, USP46, POLR2D, LPGAT1, QPCTL, AC110285.4,
MCPH1, SEM1, RPS20, SNORA14B, LRRC37A6P, EPM2AIP1, AC068389.2, HEATR4, ATP2C2, ENSG00000270244, ZBTB18, ENSG00000268870, POLD3, MIA2, KLK13, SNF8, AL034376.2, LINC01788, ARHGAP9, MAK16, ENSG00000258665, YRDC, SPEN, MDH1, PGAP3,
GAK, RAD1, PGM1, UBTD1, RAB34, ENSG00000111671, TMOD4, GALK1, LXN, KIAA1328, HCCS, CSK, SRM, MIR4522, DOLK, NRN1L, AL391262.1, ZNF766, MIIP, AC026124.2, CHMP2B, LINC02572, AC079834.2, LINC00958, TCEA1,
PRDX6, LOC124900372, AC005379.1, MIR4638, HTR7P1, MRPL2, CNN2, KALRN, EFNB2, MRPL16, MCTP1, BMS1P4, CELSR2, TEX53, SERINC2, SKIC2, RBM11, NOL6, LINC01550, RN7SKP136, PSORS1C1, RNVU1-14, MEX3C, EXOC8, SRRM4,
LOC124906712, HS1BP3, ENOPH1, ENSG00000271029, CKAP2, TMEM87B, UQCRB-AS1, ZNF818P, ENSG00000276675, DDHD1, USP5, METTL15, ZNHIT1, CD276, KIF23, SOX2-OT, DEK, RITA1, SLC26A2, FAAH, H2BC17, SNORD104, TRAPPC10, PPP1R16A, ENSG00000271741,
MUL1, TBC1D25, THEM5, DCLRE1B, DCBLD2, ALPK3, ADCY3, ENSG00000266929, UCA1, RNA5SP101, WDFY1, PUS7, RBM15B, EHD3, HLA-E, SPA17, GSK3B, MTMR11, IFT25, RAB2A, TGFBI, WDR20, AKAP10, CMC4, RBM27,
OXCT1, MYL12-AS1, LINC00921, LOXL1, AC008906.2, SLC16A1, DHRS4L2, LOC729732, FOXO1B, CD70, QKI, ZNF383, POP7, VWA1, GALNT2, URAHP, COL5A1, PSMG3, SPACA9, ENSG00000266933, CENPS-CORT, MIR618, NCLN, AL390860.1, VPS39,
ENSG00000236617, ENSG00000205596, MIR4515, POLM, AC137590.2, TTLL13, C8orf82, AC073046.1, COG7, TRIM58, TOLLIP, ENSG00000223799, DIPK1B, TRPM4, RPL10AP6, DNAJC25-GNG10, H2BC12, GPR160, ARRB1, ENSG00000280023, ENSG00000244573, RNF4, AL109614.1, KDM4B, AC018521.6,
TAOK1, PAWRP1, AC100830.3, ANO1, ENSG00000250519, NECAB3, ENSG00000223986, TMEM258, JAKMIP3, SNX12, ENSG00000280254, VWA5B2, Metazoa_SRP, TMEM218, GOLGA4, SYNC, SNRPD1, EDEM1, ENSG00000254929, ITGA2, CNOT9, TAF2, GABRB2, AC245014.1, MTRFR,
SARM1, STEEP1, ENSG00000272692, MIR338, NBEA, ENSG00000235683, ATP5MC2, PRKAR2A-AS1, MRPL47, MAPK1, ARHGAP25, AGO2, SYCE2, DPY19L2P2, LRCH1, HILPDA, NCSTN, LAMC1, UNC45A, NAT9, MYH9, AC004825.2, SEC24D, SCAP, CPNE1,
FBXL17, CISD1, SIX4, ARL13B, TPD52L1, EEFSEC, NEMP2-DT, WRAP73, ADO, CAMSAP2, ARHGDIB, ZNF618, INVS, MAZ, CASC11, KCNG1, CYP1A1, SEPTIN7P2, PRR11, FBP1, C19orf38, TMEM151B, TP53TG5, SDAD1P1, KANSL1-AS1,
NCBP2AS2, CKAP2L, PEX13, LINC02011, TMEM74B, TREML2, ENSG00000259424, MRO, VAMP7, PDS5B, ENSG00000258704, CRB2, SNRNP25, CD22, GLUL, E2F3, NCOA1, AL604028.1, TMEM191B, SAMD13, MTLN, RINT1, GCSH, MTND4LP30, NBPF26,
MANEA-DT, CHMP4B, ZNF146, TMEM139, AL158211.3, EIF1AX, PNP, APBB2, SMAD3, ENSG00000280033, CCDC14, HCFC1, YIPF1, TMEM245, ENSG00000275875, SAYSD1, ENSG00000260445, CKM, BCDIN3D, CEP15, ENSG00000225205, SIMC1, ZNF30, CUX1, TTI1,
HNRNPLL, PTBP3, ZNF609, C3orf80, NXPE3, RPL8, AHSA2P, RIPOR3, ENSG00000231304, ENSG00000231467, LINC00841, TMEM68, TMEM216, ENDOD1, PIK3IP1, LOC105374328, CNNM4, AC147067.1, ENSG00000249209, EXOG, SPRY2, ENSG00000235720, SLC71A2, ARPIN, TRIM8,
SIKE1, GPRASP3, IQCH, ACVR2B, RAC3, ENAH, ENSG00000248587, ZNF180, DCTN2, KCTD3, PSMD3, FAP, TATDN2, ASPHD1, ZSCAN16-AS1, CDC42BPG, QNG1, ZFYVE1, SSTR2, ITGA5, ARHGEF26, ABHD14A-ACY1, MEST, RAP1B, TIGAR,
EMC6, EYA3, RBM14-RBM4, ENSG00000274269, BORA, TMEM167B-DT, TASOR, KIAA0040, TMEM217, FAM227B, MIR212, TAF8, FBXL5, AP5Z1, PWWP3A, SH2D4A, EIF4A1, TSHZ2, AC002480.1, AC127002.2, ZNF138, CYREN, NBPF25P, ENSG00000159712, GUCY1A1,
SLC66A1, C2CD2, MRPL19, LINC02872, NUDT16-DT, SNHG4, DEFB133, PRDM9, CD83, ENSG00000230157, NEK5, RNF43, ENTPD8, PRPF3, PJA2, SCD, RABL2B, RASL10B, PAN3, PMS2, LTB, TENT2, SSR4P1, YIPF5, HIVEP3,
ENSG00000213790, SLC15A1, AL022328.3, AL359915.1, LINC03099, PLSCR2, HSD17B7, FAM117A, MRPS35, UBR2, MINDY2-DT, ITPRIP, AC083843.2, SECISBP2L, AKAP9, ERO1A, CCZ1, ARL14EP, LILRP2, PLAA, ZNF280B, COQ9, AC100778.3, NDUFB5, LDAH,
TRAF6, ALDOA, CENPM, OLFM2, HNRNPH2, MTMR1, ENSG00000279579, ENSG00000227175, GSDME, ENSG00000224195, MICU1, SPART-AS1, NUDT1, ROSSALIND, LTC4S, DCAF8, LOC101929609, MLST8, AC243773.1, MIR6881, INHBE, SKA3, PRKAR1A, PPY, ENSG00000231280,
CFAP20, ENSG00000266673, FANCM, GPRC5A, ZNF431, MRPS9, DNAJB6, SACK1A, MKNK1, APAF1, RFXANK, SYCP2L, ARHGAP33, RBFA, PGBD1, ZNF599, RUMY1, ITGA6, PGP, SCAMP4, LINC01876, RNVU1-27, AHCYL1, PLS1, ENSG00000250247,
ISL1-DT, AC001226.1, ZNF18, MYO5A, AC004233.2, DOCK6, ENSG00000228848, UNC5B, AC016257.1, CACNA2D4, POLE, ENSG00000257379, Z94721.1, METTL8, ERCC6L2, NBPF3, AC027288.1, RNASEH2C, ENSG00000279989, OLFML3, RNU6-750P, PXMP4, AC103702.1, TRG-AS1, ENSG00000244513,
AC005280.1, MID2, TRIM27, LYPD3, LOC124900330, ENSG00000260249, ENSG00000269026, RPS4X, AC005486.1, MATCAP1, NUP188, GPR17, PHF21A, PKN1, RALBP1, RAB21, AC000035.1, AC139530.1, TMEM63B, MZT2B, BTBD3, CACTIN-AS1, MAGEC1, AHI1-DT, EARS2,
ZSCAN32, ENSG00000279821, ENSG00000279900, NINJ1, PGAP2, ABCA3, TMOD2, ZNF783, PBRM1, DIPK2A, RAB5A, ADA, ENSG00000225806, SEMA3F-AS1, ECI1, ENSG00000271538, SPSB3, ENSG00000230438, CKB, RCN1, ZNF264, C16orf86, TUBE1, CWC15, ENSG00000272269,
NGLY1, CATSPER2P1, PLXNA3, PTGDS, ENSG00000188086, MIR4999, RN7SK, IMPA1, ENSG00000243802, POLH, AC027682.2, AC007193.1, MYO1D, FKBP10, TEAD1, PUS3, PLCL2, RILPL2, RNF111, ENSG00000250762, MTUS1-DT, SH2D3A, WTAPP1, CAPN10-DT, MAML2,
PPARG, TMCC1-DT, F3, TXNDC17, GDA, FAM110B, SEMA3C, VAPA, GPR176-DT, ENSG00000262316, AMOTL1, DZIP3, ARHGAP29, RPL7AP21, LYNX1, AC093503.1, GRIK3, BRINP2, KDM6A, OPN3, MIR1293, GJD2, BIRC5, RNA5SP481, AGRN,
RNA5SP296, ZNF202, CD109, PTCH1, ENSG00000235009, ENSG00000238108, ZNF774, MED18, ENSG00000237637, MID1, ENSG00000226859, TP73, GSTA4, TRAF4, SMAD1, SEC23B, ENSG00000228933, LOC105370103, TCAF1, SGO2, AP005262.2, LINC01605, FAM124A, NTAN1, SLC25A44,
ENSG00000251363, CLDND1, TARDBP, SAP30L-AS1, ENSG00000212127, LDLRAD4, MRFAP1, RHBDL1, SUGT1P4-STRA6LP-CCDC180, MYO9A, POLR3F, IARS2, ZNF239, RFTN1, ENSG00000241990, ADAMTSL4-AS2, ASB2, TIGD7, AC006076.1, TLR5, AC144450.1, ZNF784, ATXN2-AS, FLI1, DYNC1H1,
AL133343.1, MED4, LOC105370532, ENSG00000063587, MERTK, WRN, NCK1, C2orf76, CLN8-AS1, AL031432.3, AC005096.1, DIS3L2, TRIM33, CRCP, ENSG00000272762, PUS7L, ATXN2L, SLC35B3, FBXW11, TESMIN, ENSG00000273340, AMD1, EHD4, TMEM191A, SMUG1,
WWP1, SDAD1, ERBIN, LOC124902453, LARP7, DCAF10, ENSG00000166272, PRIMA1, GYG1, GTF2H3, SLC25A22, PAK2, LOC124904695, DNAI7, COL13A1, LINC01565, SH3PXD2B, FNDC10, GPR137B, AP003068.1, PRR36, CGB2, AUH, TINCR, GPAA1,
FBXO42, ISL2, MGAT5B, ENSG00000248121, LCA5, CCR5AS, NUDT2, LOC101929270, DUOXA2, DET1, FAM151B, DARS2, ROBO3, RNF8, SLC35F6, HPRT1, TMEM184B, SCARNA2, RNVU1-31, HTATSF1, CRYM, POLR2K, MIR765, PARN, ENSG00000225813,
ALDH1L1-AS1, COL19A1, ENSG00000253133, ZNF587B, SLAIN1, AC013480.1, TRMT5, CEP83, AC017100.1, ME3, TTC39C, ENSG00000257839, MYO19, C10orf95-AS1, EMC10, ACAP2, RNVU1-4, CDC23, ENSG00000236017, DYNLRB2, ENSG00000105694, AL022157.1, MDP1, BICDL2, ZNF785

Factor: NELFE (negative elongation factor complex member E)
